Organism: Homo sapiens
Source: miEAA, miRPathDB GO Biological process mature

microRNAs (6):
hsa-miR-144-3p hsa-miR-146a-5p hsa-miR-223-3p hsa-miR-4761-3p hsa-miR-9-3p hsa-miR-9-5p

microRNA set: positive regulation of glial cell differentiation
